ATAF1 (AT1G01720) (part 3 of 3)
Arabidopsis thaliana, AGRIS AtRegNet

DAP-seq targets, PMID 27203113, continued:
LCR83, Cand7, AT2G44430, CRK10, AT2G21110, EMB1923, ADT4, AT4G25680, SAUR36, AT2G44120, AT4G11690, AT5G67460, AT1G23670, LAC2, AT1G09750, AT5G40720, AT5G22450, HB6, AT1G33180, SNI1, AT2G01580, AT4G24265, CUTA, AT2G32580, AT2G29020,
PID2, AT1G75800, AT4G21192, IRX1, AT1G56270, SCRL15, AT2G03130, AT5G64710, AT1G48330, NSP5, AT4G38980, AT4G31890, AT4G34930, AT1G23780, AT4G37560, AT4G39955, AT2G17970, ATMPK8, WAKL6, MIF1, NPSN13, PHOT1, AT4G02930, AT5G58990, CLPR4,
AT4G28570, AT4G10010, KNAT2, EMB1144, AT1G31380, AT4G14615, AT5G42730, MSL6, AT3G06780, AT4G14900, pBRP2, AT3G04330, AT2G17140, AT1G29830, BRCC36B, AtIPCS3, AT5G46105, PAP8, AT3G56030, PATL1, RMA1, AT1G27930, CML23, AT3G11580, AT3G11830,
AT5G61370, AT4G15765, AT2G35945, AT2G24800, AT4G29100, NDPK2, AT1G79100, VAMP725, AT1G03030, AT5G64395, ORP1C, AT4G37080, AT5G07970, AT3G48240, AT2G35460, AT3G17550, AT3G20160, GLU1, AIRP2, AT5G49410, AT1G27213, AT3G21210, AT1G22190, LCR44, AT3G20270,
AT4G22820, BAM1, AT1G06640, PIPK10, AT2G07811, AT5G25580, AT5G60615, ATG8D, CYP83B1, RLP31, AT3G28580, AT1G80120, BGLU35, MAM1, AT1G01240, BZIP25, APPR6, AT5G16740, AT3G33160, AT1G72175, AT3G54390, AT4G13730, GolS4, AT2G31810, PAP14,
PME1, ATK2, EMF1, AT1G68500, AT1G18130, AT5G38640, BOR4, AT1G07728, PTB1, CPL2, AT3G13070, KMS1, SNL3, UBP14, LCR, AT1G28610, PDLP4, AGL67, AT5G65470, AT1G31960, AT5G22280, AT1G12230, AT2G24755, AT2G27950, AT1G22410,
ARI10, NIK2, AT4G29630, AT3G30778, AT3G59940, MAN6, ALDH2B7, AT5G37290, FAD3, HIR1, AT5G04390, AT5G44360, ABCI14, AT2G34480, AT2G43460, AT5G21280, AT5G07640, CYP71A25, PSBTN, AT3G24518, CID11, ROPGEF12, AT4G25940, AT1G69860, KAT2,
GRP20, AT1G65950, PAP17, AT5G52490, PDF1A, MIR399c, AT4G26020, AT1G16950, AT4G12670, AT5G55900, PG2, AT1G28375, NATA1, AT4G31680, CHX6B, AT2G22620, HDG4, XRN3, CRK13, AT4G39150, AT1G20990, PDK, AT1G76580, ELI3-1, SLD2,
TRFL3, AT5G22040, ABCC10, AT1G17130, AT1G13930, ATRER1C1, WRKY75, CRK4, AT5G34854, AT5G17760, AT2G43235, AT5G39880, AT1G57650, AT2G28130, GATL10, STS, EMB1135, HDG8, FDH, AT3G59300, AT1G32160, AT3G03620, ISA3, AT5G39330, AT3G43652,
ZR3, ATIM, AT3G04590, AT3G21300, AT2G03550, AT2G24580, AT3G56300, AT1G28135, ACA11, AT3G42280, QWRF2, AT2G14460, IAA32, AT1G75510, AT3G29330, KCS7, RR13, AT4G27790, AT5G47430, AT5G44860, PGGT-I, AT3G03890, OVA4, PDF1.5, AT2G31790,
TH7, AT5G51260, AT3G09410, AT3G23245, AT4G15770, AT1G68420, MYBL2, AN, ATDOF4.2, AT4G18930, KAN2, AT1G53815, FLA17, MAA3, AT4G06744, AT1G71870, AT4G05220, AT2G18969, AT4G21745, SQP1, AT5G12010, EXPA14, CYP81D5, AT3G59200, ACR5,
AT3G24420, PnsB5, AT2G31560, AT1G06923, OS9, AT1G60520, AT5G18540, AT1G31370, AT1G42150, UBQ1, AT3G47050, ESC, AT3G29620, AT3G17830, AT3G50300, MIR394b, RALFL8, AT4G39140, AT5G03668, TMO6, EMB1030, UNE5, AT1G25480, AT4G28690, AT2G24510,
AT3G16415, AT1G51370, SGB1, EXO70D1, AGL8, CYP708A3, AT1G72100, PAB5, AGP21, AT4G30350, MAP1D, AT4G33830, ATHB-15, AT2G35680, AT3G13672, AT4G17470, AT1G76830, AT3G13594, AT2G19150, ELIP2, AT1G20130, AT5G65495, AT3G25570, RSH4, RIBA2,
GHS1, AT1G72590, AT1G47730, BPC5, AT4G24175, AT5G50361, CYP78A5, AT5G10110, CAMBP25, AT1G80870, AT5G51190, AT3G56230, ATOZI1, XW6, RALFL33, AT2G21045, AT4G09300, AT3G50730, AT3G48205, GSTZ1, CYP93D1, AT1G65280, AT3G53640, AT1G45063, SULTR1;1,
AT2G28620, AT5G34833, AT5G24879, CIP111, AT4G18670, AT2G33360, MAB1, CYP71B29, AT3G06880, AT1G21220, VEL1, AT5G23520, GXMT1, AT4G16190, CYP86A7, AUX1, AT2G38660, AT3G18950, PBF1, RGF5, FAH2, NTMC2T6.2, MO1, ATG12A, ZF14,
AT3G03270, RPP13, AT4G37895, AT1G08610, AT1G23330, AT5G06130, AT5G67430, AT5G64250, AT1G69580, AT1G56400, AT2G32140, ECA3, AT1G60320, RLK1, AT2G39650, ISA1, TIP4;1, SK18, AT2G06303, FLA1, AT1G19835, G2484-1, GRF9, UCH1, AT5G37010,
DET1, ABCB17, AT2G38090, AT1G74790, AT1G19330, MDAR1, SNL5, AT4G21215, AT2G45020, AT3G61280, CPK33, AT1G12450, AT5G17350, AT2G24592, AT2G48060, AT5G01750, AT1G11440, AGO6, AT1G16560, BZIP24, AT1G63220, WRKY69, AT2G33440, AT1G48730, AT5G24830,
AT1G80580, CYP71A15, HK3, ARO1, AT3G24065, EHD2, AT4G15450, AT3G43250, MDP40, UGT72B3, emb2735, AT5G47150, HAI1, ADT5, PAO4, VP2, AT1G53790, AT3G04920, AT3G28412, AT2G21580, AT4G16447, AT5G62865, AT4G06648, GolS5, AT5G22730,
AT4G10880, AT3G61290, AT5G44550, AT5G47070, AT4G26675, BGLU28, PFD5, AT2G03740, AT3G61770, AT1G24485, AT2G34150, AT3G60040, RPL, AT4G08106, MYB4R1, AT5G40960, TMAC2, MIR164a, AT5G02280, AT4G13370, AT2G47680, AT5G12270, PAO1, AT5G28780, ADC2,
AT2G31990, AT5G58370, ACR1, FAD5, AT5G49990, AT5G14210, AT4G08670, AT1G21990, MPL1, UCP3, AT4G36648, CYCA1;1, AT5G59350, AT5G42050, AT1G62420, AT1G56490, AT5G47060, ESP, AT5G22160, AT2G45460, AT2G06296, AT2G31480, RLP19, sks15, LOG2,
AT5G56590, AT2G41360, AT5G62460, AT3G45180, SDR3, CYP79F1, NAC025, AT3G27800, CLPR1, PUP15, CYP81D4, AT1G54095, AT3G45755, AT1G25240, AT1G14240, AT3G16880, AT2G29340, AT3G20557, MENG, PYL3, AT2G12670, AT4G11540, AT3G18840, CPK34, AT1G62421,
AT5G07315, KIPK, NAKR3, AT1G13680, ASD2, RPL18, AT3G29786, MYB305, ENODL14, AT3G51190, BGAL12, TIC110, EDA18, UMAMIT33, NPQ4, HSFB4, NHX8, AT4G26400, AT2G47970, A/N-InvC, AT2G27260, NUDT2, LTO1, AT4G24910, MCM2,
RPA70B, DCP5, AT4G33660, GONST4, IMS2, AT2G06660, AT3G25840, VHA-E3, AT2G42140, NDA1, BPC1, AT2G01330, AT2G22760, AT4G15270, AT5G03330, AT1G67105, AT5G49560, TRM10, RTFL17, AT1G60630, AT5G01800, AT3G57450, AT5G07340, AT1G71850, AIG2L,
USPL1, MIR418, AT2G40680, AT2G04260, AT1G03670, AT1G23201, BUB3.1, AT5G57700, AT2G37435, AT3G48770, AT1G01225, AT2G16594, NAC047, AT5G63130, AT1G63820, AT1G02570, AT2G45290, AT1G21000, GLYI7, AT2G44800, PAP7, AT5G37900, BGLU24, AT2G22942, AT3G46110,
AT2G43600, AtMT4a, ADC1, AT2G06340, D6PK, ACS11, TTL1, PAC1, UXS3, RAB1C, SBH1, P5CS1, PPC1, AT4G37240, AT1G66250, AT3G01560, AMT1;1, MUB2, AT3G15534, AT2G42660, AT5G44630, AT1G31130, AT2G32170, AT1G07550, BETA-OHASE 1,
AT3G57800, AT2G17050, MIR472, ARFA1D, AT2G04050, TAF4B, AT2G38800, ABCG19, AT4G17410, AT1G26890, AT5G56865, GAUT14, HAT3.1, AT4G18380, AT5G57210, AT2G20465, SCPL11, NAC6, AT5G66940, APX3, AT1G60680, AT1G34545, IAGLU, AT2G32275, MBD13,
COP1, CYCP1;1, GH9C1, MAPKKK15, AT5G35960, AT5G06050, AT2G27900, AT1G23000, CMT1, AT2G45620, GAUT2, AT3G62590, SEC, AT2G39851, AT3G13840, AT1G52510, SPP, AT5G22860, NQR, PEX22, AT5G16360, VSR1, AT2G13274, AT5G67410, AT2G27060,
AT2G34200, WAG2, AT5G03560, AT5G62900, CAM9, AT3G43357, ERF38, AT4G11120, AT1G12010, MSS1, AT5G01849, AT5G21110, SUVR5, MIR167a, AT1G70640, AT4G28800, ABCG42, HCHIB, LBD1, AT1G71460, AT5G58000, AT4G16330, AT1G72290, XSP1, BBX28,
AT3G06630, CNGC16, AT3G20720, KCS12, AT4G16680, AT4G00985, AT4G23930, AT3G05060, AT4G29960, FKBP15-1, TRFL9, AT1G10490, UCN, AT5G19580, AT1G70780, AT5G37000, ARP, AGP11, BR6OX2, AT3G01311, AT1G76870, AT3G60450, AT5G35073, AT2G34020, MYB34,
BGLU46, AT1G62490, AT1G60750, AT4G30970, AT5G43420, UGT89B1, CRT3, AT4G11040, AT4G19910, AT1G72410, AT2G47660, PMD2, AT4G24750, BAG3, AT3G58280, CRF1, UBA2A, THA1, AT3G24850, AT4G35850, AT1G54380, AT5G35970, ORC6, AT1G62120, HA3,
AT5G62150, SPA2, AT5G02090, SRF5, AT3G30300, ZIP11, CCX4, LPA2, CYP702A6, RALFL14, AT2G03380, AT2G40081, AT5G46380, SUS5, AT5G13940, NRT1.7, AT1G29020, AT5G17850, scpl47, SRS7, AT5G06125, PFN2, AT4G21213, MYB20, GH9B18,
AT2G39320, AT3G29195, EMB269, AT4G39020, AT3G58310, AT2G47790, AT5G22760, AT1G29850, HSP81-2, AT4G38860, AT1G30430, AT5G53260, MEE21, AT3G10330, RABG3c, CYP722A1, AT1G45211, SPL8, AT1G35350, LYK5, MIR167b, WRKY59, CCR1, ASY1, RTL1,
AT5G23989, EMB976, AT5G37360, AT4G35837, AT3G61610, UMAMIT30, GSTU24, AT1G19320, NBP35, SAMDC, NUDX13, AT5G37540, AT2G43110, AT3G22520, AT4G14820, RAD52-2, AT4G13680, AL2, SWEET13, AT4G39290, AT2G31930, AT3G16330, ARF9, CPT, AT2G17705,
CRK, AT5G25770, AT2G24310, AT3G57810, PUB24, AT3G52980, AT4G29950, AT2G04675, AT2G36950, AT5G05795, AT1G34046, ARAD2, AT5G64550, AT1G26380, BGAL3, AT3G01960, AT2G47150, LBD29, AT3G09430, NTT, AT1G11730, AT1G18470, AT5G64090, AT5G54860, AT1G53370,
ZIP6, BAM4, AT3G45470, AT5G59080, AT2G34970, RTFL3, PUB23, AT5G16300, RBL4, AT3G11165, AT1G26921, AT4G30790, CP29, AT5G64010, LUP2, AT4G33620, NIT2, AT5G47610, AT3G57010, AT1G30600, AT1G48830, AT1G02020, RD19, AT3G46570, AT2G06000,
SWEETIE, GLP4, AT3G46990, AT4G39560, AT3G30790, ASP2, IP5PII, AT3G55600, AT1G45015, AT1G60995, PK3, AT3G11780, AT1G18310, NET1A, AT4G32510, AT3G59580, TLP7, AT1G80640, SAC9, TPS11, SAG13, AT3G07030, AT1G30670, AMY2, AT1G13910,
AT2G31345, AT4G36500, AT3G06760, AT3G51870, CYP71A13, AT1G47310, CHR5, AT1G65130, AT1G62530, NIT1, IPP2, AT5G46874, KCS3, AT5G14890, AT3G58410, AT5G38870, AT2G36571, AT2G26680, DML3, LSM3B, AT1G11940, AT2G27830, SAUR19, AIL7, ACC1,
AT1G78210, AT1G45231, AT5G50450, ASY2, FT, AT5G37570, AT1G29195, AT5G57655, AT2G28790, AT1G19840, AT4G25690, AT3G12870, HMT3, CYP71B9, BKI1, NHX5, AT5G08440, AT1G52320, RCAR1, RBP45B, RAP2.9, AT4G05540, ABCC8, ZIP3, BBX31,
AT4G16260, IGMT4, ZIFL1, ANK1, AT4G08580, AT4G19550, AT3G09250, AT4G00500, AT3G02832, AT1G43900, AT2G03270, AT1G06630, BPS3, CRF9, AT2G16730, AT4G11750, APP1, AT1G32780, AT3G23970, SIP1, AT5G60460, AT1G47765, AT5G42840, AT1G62301, AT3G57930,
AT1G07615, ABA2, SKS6, FRUCT5, AT3G04000, AT3G08780, AT1G67855, WRKY43, AT2G26490, JP630, AT2G31150, AT4G35820, AT2G36550, AT5G10946, BPM1, AT2G28507, IDL2, ACI1, AT4G35610, MAPKKK19, MIR170, AT4G05475, AT5G54865, sks8, HB-12,
AT1G29320, LCV2, AT4G06497, AT1G69990, ACS7, BRCC36A, AT2G16505, AT1G20132, AT3G23470, AT5G43105, AT3G18282, BXL2, AT2G15240, BTS, ABC4, AT1G68620, GLYI4, AT4G28920, PME2, AT3G18060, CEJ1, RPA70D, AT1G28240, ZAC, AT4G16935,
SCI1, AT4G19820, AT4G14740, COBL2, APX6, AT1G65720, AT1G06990, AT4G14622, EXL6, AT1G13670, AT5G43790, AT1G03640, CCMH, MAP18, ATH1, CP1, AT1G05805, CYP77A6, AT5G17280, AT4G36550, AT3G58210, AT1G29025, AT5G56670, AT1G64530, WRKY42,
PAF2, OMR1, MSL2, NdhT, AT4G19520, ICK6, RK2, AT5G24915, MEE51, AT5G14940, NSP3, ACR8, AT5G54850, DAR6, ERF1, AT1G30925, AT3G63445, GAPB, AT1G01870, AT3G47070, AT1G18030, NCED5, MYB109, AT1G01250, AT5G20700,
AT2G34110, PWD, AT5G57860, AT1G14890, AT1G19560, TNO1, AT2G20740, AT4G17310, AT2G26100, AT5G14120, AT1G24430, CBF4, AT3G51325, AT1G27461, AT4G21910, AFP1, AT1G23350, AT2G37670, PUMP1, AT3G26880, EMB2296, AT3G54980, AT3G22970, AT1G10400, WRKY14,
AT2G06860, AT4G26670, AT5G37530, AT5G44530, AT4G27380, AT1G77145, AT1G67780, LEA14, AT1G76360, AT5G33432, AT1G60370, AT3G57720, RABH1c, CRK37, AT5G43405, AT5G44710, AT4G20250, UXS1, AT1G13810, AT1G12130, AT4G25410, ORP4A, AT1G64310, AMR1, AT5G53540,
AT5G44400, AT1G67430, AT3G14280, CER1, CYT1, ROPGEF4, AT1G10417, AT4G13790, PRK, AT1G17600, AT2G16810, AT3G12340, AT1G51340, AT1G75340, AT3G05545, AT1G72960, ABCG16, AT1G30340, AT4G17480, SRS, AT1G64035, AT3G52510, NAS1, AT5G12300, NAC005,
AT3G01435, AT5G15240, AT5G27690, UGT74D1, AT1G14670, SDD1, BIK1, ABCF1, SDG16, AT1G31760, AT4G25386, AT1G05140, AT3G07070, AT4G37440, PHI-1, AT2G24945, sks11, AT1G20740, MYBR1, AT5G43535, NF-YB6, AT5G42250, FLA21, MYB66, CYP710A1,
SDG29, AT5G01440, AT1G31720, FATB, AT3G06545, AT3G11530, AtMYB103, AT3G49950, TIM9, AT1G31660, PAHX, RBL15, AT5G60710, AT3G12930, AT1G51860, AT5G67620, XYL4, AT2G36632, SPL12, AT1G05660, AT3G50520, AT5G16680, CLPB2, AT4G34320, GGPS4,
AT2G37820, NAXT1, AT5G09770, AT1G55090, REM1, SLAH3, TLP18.3, HSBP, AT5G25400, AAT1, AT2G18193, PAT1, AT1G53785, AT1G53625, MIR167d, AT3G05130, WRKY61, AT1G06830, AT2G43871, NRT2:1, EXPB3, TRM5, AT1G26460, PMR5, AT5G18350,
AT1G16570, AT4G15460, AT3G15470, AT5G58530, AT5G55420, AT3G14205, AT1G08580, AT1G23640, AT3G12970, FRO8, AT3G16750, AT4G03130, AT5G32800, CAD5, AGO5, AT5G45660, AT2G31271, AT5G45020, AT5G28637, NFU5, AT3G59068, CHR11, UGT78D1, cpHsc70-2, RLM3,
AT2G37585, CRK36, AT1G05340, AT4G03290, SEC1A, AT3G05170, AT1G69760, AT5G02580, NPH3, CYP72A8, AT3G50695, AT1G65190, AT2G21560, AT1G19170, AT2G44280, BSMT1, AGK2, MAPKKK18, AT2G23690, AT4G25510, ELF5A-3, NAI1, BT4, IPT7, AT2G05410,
CSK, AT2G09840, AT2G14200, AT5G23690, AT4G18282, AT4G33150, WIP2, NTT1, AT3G22800, AT3G46340, AT5G49370, FLS3, AT2G22890, AT1G52700, UBC32, AT2G27430, DAW1, AT1G45904, ERD2, CNX7, STP2, AT4G15710, AUG2, AT4G32378, AT1G21830,
AT4G12200, ZPR4, ZPR3, AT5G45640, AT1G49580, AT5G39535, HB22, AT4G13070, AT3G19950, AT1G28260, AT1G72530, SAT32, EXPA9, PMM, DOF4.5, UGT72E1, AT5G50370, AT1G59630, ABCC13, AT2G03000, PGLCT, AT5G25340, AT3G48209, AT2G39850, AT5G37230,
AT4G31190, AT5G60680, AT5G03380, AT3G53940, AT2G41890, AT1G20310, AT3G16670, AT1G21973, AT4G08370, AT5G13181, AT5G53440, B70, AT2G17695, AT5G52530, AT3G29075, MOT1, AT1G68200, RFC3, DEG7, AT1G80620, AT3G06920, CP33, QWRF3, AGL20, AT3G03500,
AT5G12920, AT3G13740, AT5G05140, AT4G37295, HINT4, AT1G78070, ADG1, AT2G33000, XIF, AT3G58730, AT1G41860, AT3G21320, AT2G44581, AT2G02400, AT5G60070, BTI2, AT3G22070, ADF9, AT4G18920, AT2G23040, AT1G69910, AT4G18520, CRK26, PLDALPHA2, AT1G18820,
AT2G04010, AT3G18350, GUN1, scpl31, AT5G27870, AT4G28290, AGD1, AT2G48160, AT2G01090, AT3G24517, PDLP2, ABCC12, AT2G42490, AT1G66460, ZFN3, AT1G75090, AT4G09450, MYB122, TDT, AT1G67035, CHLM, NCS1, AT5G40900, ROC2, HB20,
PES1, AT5G17830, AT5G26790, RABA3, AT1G69460, ERF53, NAC045, BGAL4, AT1G35420, AT4G00700, AT5G28200, UMAMIT25, AT5G20160, DGK4, PGIP1, MIR395f, AT1G61830, AT4G17700, AT3G07350, AT4G33060, AT2G41670, BRL2, BEH3, SUC1, WOX14,
ABCC4, AT5G51140, PHP, AT2G25040, AT5G57391, AT3G10580, AT1G01471, AT3G22290, UMAMIT29, AMT1;4, AT5G65880, DOR, AT5G53920, AGT, AT1G26610, NAC053, UBP23, AT1G26773, AT1G22250, AT2G40640, AT3G07310, AT3G08030, AT2G30680, AT5G55970, UGD1,
AT3G25430, DBR1, NLP7, AT5G03020, AT3G61160, AT2G36430, AT3G53740, AT3G51700, AT5G28520, GCH, AT4G12520, BGAL14, EXLA1, CPK7, AT3G55160, EXGT-A3, AT4G10955, XIH, ER, BBX10, BGAL5, AT5G43560, SRG1, AT5G53110, SBT3.5,
SNF7.2, AT5G13610, SNG1, AT3G11000, AT1G67420, TEM1, AT3G48640, AT5G48500, CIP1, AT1G18950, AT2G25260, AT1G75760, AT2G28490, AT3G50380, UGT74F2, KPL, LHT7, AT5G25070, AT3G16220, UMAMIT46, AT4G10320, PSS1, AT2G33160, GSL03, RLP36,
AT3G07940, AT4G37180, NGA1, AT2G28625, CRK21, AT2G24240, AT1G31100, GLIP1, AT5G48110, AT5G28170, RUS6, AT4G01740, AT1G05860, AT2G25740, MEE16, CYP716A1, AT1G59790, AT3G45256, AT4G14330, AT4G19865, DIS2, SQD1, AT5G07020, AT5G28285, AT3G25600,
AT3G45090, AT4G15740, RKL1, AT1G33510, PRS, AGP5, ERO1, AT4G04221, ANAC087, PRMT4B, AT3G19920, C4H, CYP77A9, AT2G01913, THA2, RS3, NFU2, AT1G13490, GT2, MES16, LHCB2.3, GRX480, XBAT35, AVA-P2, SKOR,
AT1G08360, AT1G29110, AT1G18700, PUB8, J11, AT1G26660, AT1G63100, AT4G21630, BCB, AT3G10912, AT4G16165, AT1G61660, CA1, FACE2, AT2G31240, ABO3, CRK1, AT4G01575, IBR3, AT3G46382, RPI2, AT5G12060, AT4G35680, CRK41, AT5G13810,
AT2G17580, AT5G56369, AT2G03980, AT5G53360, AT2G14910, AT5G11130, AGD8, HIR2, AT5G25520, AT5G15190, TBL21, PLAT2, AT5G45790, AT5G12050, AT4G06658, AT1G61360, AT4G28900, AT3G13061, PMEI5, AT2G28140, PSAT, PIMT1, AT4G30570, TBL8, AT2G42760,
AT1G65810, OTP51, OLEO1, AT3G58230, AT3G02160, AT4G00200, HB18, AT4G01670, AT4G25800, AT4G14280, ERF5, AT1G36210, AT5G23750, AT1G23270, AT1G31520, AT2G17442, AACT1, AT5G49800, CINV2, bZIP42, OTP80, XRCC2, LNO1, GulLO7, AT1G67865,
AT5G01860, RAP2.4, AT1G51810, AT4G28088, AT5G13970, AT1G61440, AT1G58248, PUB9, AT4G17830, RLP23, ASA1, AT3G42550, AT1G53040, PUM22, AT5G57670, AT5G28515, KCS1, BGLU45, AT2G10830, AT1G62095, AT4G24644, SIP3, AT5G58620, AT4G19410, PER1,
AT3G30200, PEX12, HYR1, ACLA-3, AT3G26539, AT4G10470, AT1G12663, AT5G10580, AT5G19640, AT1G55340, AT2G44400, AT5G55360, AT2G25010, AT5G25430, AT4G26660, AT5G08480, AT5G26600, AT5G54460, AT3G49210, PLL5, AT4G12160, AT2G42550, AT2G45990, AT3G05155, AT3G15770,
AT5G64230, ABCB4, DEG3, AT2G34340, AT1G66530, AT4G25660, AT5G59850, ATCHX13, AT1G43886, CAX5, SULTR3;4, RLP48, AGL72, AT2G05550, SULTR2;1, SOX, EMB2423, AT1G55152, AT3G21050, AT5G54300, AT5G62030, AT2G14550, GC5, DFL1, AT1G56690,
TMM, AT4G02485, AT2G16660, AT1G13030, AT2G43255, MDHAR, AT1G52910, AT5G50175, AT2G01990, HMA1, AT5G19570, AT2G36340, AT3G03960, HB-7, scpl48, AT5G45120, AT3G59765, AT4G01110, AT3G60510, AT1G76240, AT2G15830, AT4G24977, CYP76C8P, AT5G49770, AT1G56500,
PRP4, CSLG2, AT5G56075, AT4G13470, HDA7, GPT2, AT3G24700, AT1G52070, AT2G20100, AT1G76520, TRM19, AT4G24590, AT2G22426, AT3G22415, AT4G12334, AT4G24140, REV7, AT4G28940, AT1G49450, AT3G05937, AT2G04540, AT4G13575, AT5G23665, CDT1, FLA8,
AT3G60680, SEH1H, CYP71B8, AT4G35589, CYP735A2, AT1G43883, MYB15, AT3G20180, AT5G23970, AT2G43610, AT5G41908, AT3G53550, AT3G10750, ANNAT1, AT1G18090, AT2G26940, SZF1, AFB3, AT2G25770, COR15B, AT5G05600, HSFA8, AT2G23450, PDF1.4, COL5,
AT5G16120, AT5G05050, AT1G56140, AT4G05240, AT5G02670, APK1A, FUR1, AGP24, EXPB2, AT1G47930, AT4G15755, CYP76G1, AT2G10420, ATPMEPCRC, AT2G36690, AT2G36885, MAP1A, AT3G05340, SCRL23, SWEET12, AT1G26400, PUB39, LSH5, AT4G14345, AT3G19615,
AT5G18920, SYN2, PHO1;H1, AT1G57790, AT2G17300, ASHH3, SPT1, DAD1, AT3G04250, AT2G24130, AT2G16015, PYK10, AT5G56850, TPPD, AT1G09510, AT4G36245, AT1G09800, mtLPD2, AT3G58390, MEE44, AT2G05765, AT5G35735, AT2G29065, BFN1, AT2G41330,
AT1G07760, ALPHA-VPE, AT4G16540, PGR5, AT3G51090, AT5G32436, UBP13, OVA9, HO4, CDSP32, AT3G13040, AT4G12900, AT4G23760, AT5G50335, AT2G29670, AT2G23680, QPT, GLOX1, AT2G24735, RLP12, AT1G18210, AT3G23145, AT1G69450, AT5G42070, AT3G12900,
AT2G20453, AT4G33070, AT2G34590, AT3G29033, CUL2, TT10, TPPJ, CYC3B, AT4G32360, AT3G58890, MGL, AT5G35805, AT5G67340, MKK3, AT1G42470, CIPK1, TINY2, AT5G38720, MT2A, AT5G50805, bHLH38, BRG1, AT2G01820, ABCB19, CLE5,
AT2G41750, MEKK3, AT1G30540, FAF2, AT1G35143, AT1G57630, AT1G30921, AT5G45950, AT5G62370, AT3G43005, AT3G33055, AT1G33475, CaS, AT4G36420, WAVE2, AT4G28820, AT3G47965, AT5G25290, AT5G64501, MYB117, AT5G66260, SRS3, EDF3, AT1G64140, AT5G54000,
UGT73C2, GATB, AT3G60920, AT2G04110, AT2G35140, AT3G26390, AT1G62820, AT5G35605, IRX9-L, CDL1, AT5G08305, LON3, SVL1, AT1G48770, AT3G60440, RNS1, KING1, LOV1, AT1G29960, AAE7, LOG5, UMAMIT28, HMG2, AT5G04760, AT3G24240,
AT3G29800, AT5G23390, AT5G37840, AT3G56080, MPC, ATCSA-1, AT5G27505, DTX1, LSMT-L, MS5, AT5G47540, NDB4, IMPA-5, IBR10, AT3G56270, SEOR1, AT2G18150, AT3G26130, AT1G48840, GLR2.7, AT2G26030, AT5G56530, DL1B, AT5G10620, Hrd1B,
AT1G75990, PSB29, AT2G14070, PCR2, XTH13, AP3, scpl22, SPK1, AT3G55240, AT4G31240, MRB1, UMAMIT42, LECRKA4.2, AT5G12850, UKL2, AT4G02715, MES17, AT3G42150, AT2G40820, TRFL6, AT5G36930, AT1G69710, GPX2, AT3G57840, HSI2,
AT4G08740, SCPL51, ILA, AT1G80831, AT5G45880, JAL33, EXPA15, AT2G41233, AT2G41990, DGAT3, AT5G14410, AT5G41685, AT2G04290, RXF26, AT3G22560, LOG1, PCS1, ABCG40, ATSPO11-1, AT4G32000, GSTF2, AT3G05460, IAMT1, AT5G14980, AT5G20610,
arpc2b, AGO7, AT1G19200, OFP14, AT2G10530, PIR121, NHD1, AT1G09400, AT2G23790, AT3G14560, AT3G54680, AT4G09440, AT2G17525, NF-YB12, AT5G46490, AT2G47320, AIR1, AT1G64150, AT1G06580, CYP707A3, EDA2, AT1G33440, BEH1, AT3G09385, RPN10,
MIR157c, AT3G03880, AT1G49350, KCO6, SMC3, AT4G06660, AT1G07210, ALPHA DOX2, AT4G12790, SPPL5, AGP27, AT1G56670, AT1G22120, RLP40, AT3G13610, AT2G28280, AT1G61890, AT3G28370, SRO4, XTH11, AT5G11930, IAA2, AT1G66180, AT2G44340, GAD2,
UNE10, AT2G04047, AT1G25520, TPR7, AT5G55507, POP1, TBL16, ABIL4, MYB68, AT3G06210, AT4G04750, MRPL11, AT2G35120, EXPA8, AT4G34670, VFB2, AT5G29635, AT2G19300, AT3G17520, GDU4, GAD5, AT5G21105, GMII, GSR 1, AT1G70280,
AT1G64380, RbcX1, RRS1, AT4G17975, LAZ5, AT5G03858, AT2G34655, SLOMO, AT4G22530, AAP6, AT3G11405, GAMMA-VPE, AT2G32500, EMB1873, AT2G38520, MKK5, SMT3, AT3G46260, AT3G60972, DTA2, PGK1, AT3G46710, AT2G38840, AT3G29300, AT4G19420,
AT1G63280, PMDH1, AT4G00300, HMA2, AT3G57470, AT4G03090, AT3G45851, AT5G22460, AT5G05220, AT5G64541, SBE2.2, AT5G03880, PAB3, EMB1793, AT3G06530, AT5G01700, AT1G79420, AT3G48550, MEF22, MYB70, CTF2B, AT4G03030, AT1G65760, ATBFRUCT1, AT5G45460,
LCR54, CNGC12, AT2G47610, CYP86A4, AT1G44608, AT1G12423, AT4G17080, BEN1, AT1G72690, AT3G42190, AT3G60080, MC4, ATPMEPCRD, DGR1, NAPRT2, AT3G60670, AT4G17680, AT3G06440, PCK1, ABCG21, CEG, RAP2.2, AT2G41970, PP2-A1, AT4G11876,
AT3G07750, AT5G26250, AT2G47560, AT3G04390, OPT1, AT5G55830, LHT1, AT2G29870, AT3G53330, AT1G61760, AT4G37380, AGP12, AT1G50330, SCRL5, AT2G42270, AT1G17400, NRPB3, AT4G33860, UVR8, MEE27, AT5G52020, EIF4G, CHAL, IAA15, GSL04,
ABCD1, GLYR2, AT3G56820, BBX15, AT3G13980, MIR408, AT2G06560, AT2G19755, TRY, ATMYC1, AT5G24260, AT1G51870, AT3G19970, AT1G74530, AT5G62550, AT4G26340, HKT1, AT2G17490, PDV1, AT1G04140, AT5G52620, AT1G34250, AT3G51450, AT2G36330, AT1G52060,
AT5G09463, RBK1, AT3G52680, PRMT3, AT4G01730, AT3G10970, ABCA6, PYD1, SEF, AT5G17233, LBD20, AT2G24670, GH9B17, AT2G21000, AT4G12540, AT3G03730, AT1G78880, AT3G08600, APK2A, AT5G43590, AT4G08056, AT2G34360, EER4, AT4G19720, AT1G72780,
AT3G23880, DPBF2, AT5G62800, AT1G30720, AT2G31215, AT2G47570, CRR1, AT3G60420, AT1G76910, AT5G09560, AT5G07572, AT5G40545, AT3G17900, SHH2, AT1G68552, ALD1, AT1G75360, AT1G27000, AT5G22850, DEG15, AT5G13760, AT1G25370, ERS, AT5G20740, AT2G19340,
AT1G23100, PBS2, AT3G58193, AT2G43960, AT1G48145, MAP70-2, AT4G16140, AT5G65500, AT1G52565, MAN2, FKBP15-2, GSTU4, UGT88A1, AT5G40880, AT3G62630, ACS8, STE1, WAKL1, AT3G43910, AT5G48750, MIR824, AT3G26510, cPT4, SRO5, AT2G34890,
AT1G14910, AT5G43015, WAKL10, AT3G24230, AT3G11590, AT3G60318, AT2G45010, RPS4, AT1G11620, PRK5, TPPH, ALDH7B4, AT4G19110, DOT4, AT1G11160, AT2G43340, AT5G07980, ROC1, AT3G02840, A/N-InvD, DEAR2, LOX6, AT4G01230, AT3G13700, tny,
AT4G08380, AT1G06070, NHL25, RTFL5, SK15, AT4G23000, VHA-A1, SAG101, LGT5, AT2G16340, AT5G20181, AT2G04590, AT4G05265, AT4G33625, CYP704A1, AT1G20967, AT5G27920, AT3G47090, PMT5, AT3G53390, AT5G01570, AT1G45100, AT1G13500, PSY1, emb2191,
AT4G33040, GSTU1, HAG1, CAD6, AT5G18310, VPS24.2, AT5G23575, AT3G44005, AT4G16745, AT1G34060, AT5G35760, AT5G52890, AT1G66553, AT5G60350, AT5G12940, AT3G48745, PHT3;2, AT1G05950, ENODL19, AT3G57710, OFP17, AT5G59070, AT2G11970, AT1G65170, AT2G24280,
KUP10, UGT73B3, AT1G29951, FLN1, SPPL4, CSLB02, AT2G30320, AT3G13898, AT1G67010, AT3G14060, LATE, AT2G18770, BRC1, AT1G33840, AT4G19450, AT5G05360, AT3G57160, UBC36, AT3G56260, AT3G02340, AT3G50665, SOT12, ATCTH, CAM6, AT3G48346,
BAP2, EDA34, AT4G12580, AT5G55050, AT4G18310, AT1G61060, AT2G21020, AT5G11620, AT4G27680, AT1G03290, ARO3, AT1G61260, AT4G22320, AT2G02835, AT3G55290, DEG10, AT4G31960, THO2, GAE6, FTRA2, AT5G20050, AT5G33280, AT5G66985, AT2G30100, AT5G51180,
AT3G18170, TTL4, SKIP5, GT72B1, RR22, AT1G73875, AT1G58050, AT3G13500, AT3G06590, AT4G02880, PRORP2, CBP60G, AT3G51760, AT4G15610, AT1G27921, AT2G19890, CPK9, PLDEPSILON, IMPA-9, AT2G34840, AT5G67290, AT1G05070, AT2G37750, AFO, PHT1;4,
AT3G62620, FdC2, chr31, RLP50, AT4G34412, AT1G75710, SMT2, AT5G06270, AT1G22910, ATCSLA09, RL5, MPK1, AT5G59460, AT3G27090, PMSR3, AT2G47330, AT5G42765, NIG1, OBE1, GR-RBP2, BOB1, AT3G61660, SWEET11, PPC4, AT3G22160,
AT3G17410, AT3G53402, AT1G44707, AT3G29010, OFP7, AT4G03010, AT1G70360, AT3G10250, AT3G26610, PSK5, TSB1, FQR1, AT5G23850, AT2G25650, AT1G78930, AT5G56061, AtCDC48B, LRL1, TOC159, AT3G15910, UMAMIT2, AT1G30930, XRCC3, AT3G54040, AT1G65365,
CPSF100, LSH1, AT2G45530, ARPN, AT3G09500, AT1G70985, UCNL, AT2G34810, AT5G42850, BIP1, AT2G32840, AT3G14067, AT1G77730, AGL51, AT1G30282, AT1G35780, EMB3144, AT1G24240, AT5G10750, AT5G55220, AT3G15140, AT4G05073, AT5G28237, AT3G09690, FTM1
